TG(15:0/20:5(5Z,8Z,11Z,14Z,17Z)/20:4(8Z,11Z,14Z,17Z))
Homo sapiens, Harmonizome dataset HMDB Metabolites of Enzymes

Link: http://www.hmdb.ca/metabolites/HMDB43738
Set type: metabolite
Association: protein-metabolite associations by manual literature curation
Measurement: association by literature curation

Genes (34):
- CPT2 (carnitine palmitoyltransferase 2)
- APOA4 (apolipoprotein A4)
- LIPF (lipase F, gastric type)
- LPL (lipoprotein lipase)
- MOGAT1 (monoacylglycerol O-acyltransferase 1)
- PNLIP (pancreatic lipase)
- MTTP (microsomal triglyceride transfer protein)
- APOC3 (apolipoprotein C3)
- SLC27A1 (solute carrier family 27 member 1)
- DGAT2 (diacylglycerol O-acyltransferase 2)
- CETP (cholesteryl ester transfer protein)
- PNPLA4 (patatin like domain 4, phospholipase and triacylglycerol lipase)
- PLB1 (phospholipase B1)
- CPT1B (carnitine palmitoyltransferase 1B)
- CEL (carboxyl ester lipase)
- PNPLA3 (patatin like domain 3, 1-acylglycerol-3-phosphate O-acyltransferase)
- APOB (apolipoprotein B)
- MOGAT3 (monoacylglycerol O-acyltransferase 3)
- PNLIPRP1 (pancreatic lipase related protein 1)
- LIPA (lipase A, lysosomal acid type)
- CES1 (carboxylesterase 1)
- P4HB (prolyl 4-hydroxylase subunit beta)
- LIPC (lipase C, hepatic type)
- APOA5 (apolipoprotein A5)
- APOA1 (apolipoprotein A1)
- MGLL (monoglyceride lipase)
- PNLIPRP2 (pancreatic lipase related protein 2 (gene/pseudogene))
- LIPE (lipase E, hormone sensitive type)
- CPT1A (carnitine palmitoyltransferase 1A)
- DGAT1 (diacylglycerol O-acyltransferase 1)
- MOGAT2 (monoacylglycerol O-acyltransferase 2)
- APOE (apolipoprotein E)
- LIPG (lipase G, endothelial type)
- CD36 (CD36 molecule (CD36 blood group))
